degenerative myopia
Homo sapiens, DISEASES (Jensen lab), experiments channel; confidence from 1 to 5

Excessive axial myopia associated with complications (especially posterior staphyloma and CHOROIDAL NEOVASCULARIZATION) that can lead to BLINDNESS.

Identifier: DOID:11829
Synonyms: degenerative myopias; Pathological Myopia; Pathological Myopias; progressive high (degenerative) myopia; progressive high myopia; Progressive Myopia
Parent terms: is a myopia; is a eye degenerative disease

Genes annotated directly (2):
- QTMAN (queuosine-tRNA mannosyltransferase): confidence 1, TIGA
- ZEB2 (zinc finger E-box binding homeobox 2): confidence 1, TIGA

Genes annotated directly: confidence 2, TIGA (6):
- C1QTNF9B (C1q and TNF related 9B)
- DYNC2I1 (dynein 2 intermediate chain 1)
- MIPEP (mitochondrial intermediate peptidase)
- MTBP (MDM2 binding protein)
- SNTB1 (syntrophin beta 1)
- VIPR2 (vasoactive intestinal peptide receptor 2)
